# DAPK1-calmodulin complex

Organism: Homo sapiens
Source: Gene Ontology annotations
Aspect: cellular component
Evidence codes: IPI physical interaction

A serine/threonine protein kinase complex involved in cell survival, apoptosis and autophagic cell death pathways. DAPK1 is activated by the dephosphorylation of a n-terminal serine and calcium-calmodulin binding.

Genes annotated directly (1):
- DAPK1 (death associated protein kinase 1): part of, IPI PMID:20103772

Identifier: GO:1990722
Synonyms: death-associated protein kinase 1 - calmodulin complex
Parent terms: is a serine/threonine protein kinase complex
